Cell type: Monocyte-derived myeloid cell, Brain, Glioblastoma
Species: Homo sapiens
Database: CellMarker 2.0
Papers: Inflammation and lymphocyte infiltration are associated with shorter survival in patients with high-grade glioma. Oncoimmunology 2020 (PMID 32923142)
Tissue: Brain
Condition: Glioblastoma

Marker genes (3):
- CD209 (CD209 molecule): experiment (PMID 32923142)
- CLEC12A (C-type lectin domain family 12 member A): experiment (PMID 32923142)
- CLEC4E (C-type lectin domain family 4 member E): experiment (PMID 32923142)
